Gene list: TG(24:0/22:6(4Z,7Z,10Z,13Z,16Z,19Z)/18:3(9Z,12Z,15Z))
Species: Homo sapiens
Database: Harmonizome dataset HMDB Metabolites of Enzymes
Link: http://www.hmdb.ca/metabolites/HMDB47694
Set type: metabolite
Association: protein-metabolite associations by manual literature curation
Measurement: association by literature curation

Genes (34):
- PNPLA4 (patatin like domain 4, phospholipase and triacylglycerol lipase)
- DGAT1 (diacylglycerol O-acyltransferase 1)
- APOA5 (apolipoprotein A5)
- CPT1A (carnitine palmitoyltransferase 1A)
- MTTP (microsomal triglyceride transfer protein)
- CETP (cholesteryl ester transfer protein)
- MGLL (monoglyceride lipase)
- CPT2 (carnitine palmitoyltransferase 2)
- LIPC (lipase C, hepatic type)
- P4HB (prolyl 4-hydroxylase subunit beta)
- CEL (carboxyl ester lipase)
- PNLIPRP1 (pancreatic lipase related protein 1)
- APOC3 (apolipoprotein C3)
- PNLIPRP2 (pancreatic lipase related protein 2 (gene/pseudogene))
- PNPLA3 (patatin like domain 3, 1-acylglycerol-3-phosphate O-acyltransferase)
- APOA1 (apolipoprotein A1)
- CD36 (CD36 molecule (CD36 blood group))
- LIPF (lipase F, gastric type)
- MOGAT1 (monoacylglycerol O-acyltransferase 1)
- CPT1B (carnitine palmitoyltransferase 1B)
- PLB1 (phospholipase B1)
- MOGAT2 (monoacylglycerol O-acyltransferase 2)
- LIPG (lipase G, endothelial type)
- APOA4 (apolipoprotein A4)
- MOGAT3 (monoacylglycerol O-acyltransferase 3)
- SLC27A1 (solute carrier family 27 member 1)
- DGAT2 (diacylglycerol O-acyltransferase 2)
- LIPA (lipase A, lysosomal acid type)
- PNLIP (pancreatic lipase)
- LIPE (lipase E, hormone sensitive type)
- APOB (apolipoprotein B)
- CES1 (carboxylesterase 1)
- LPL (lipoprotein lipase)
- APOE (apolipoprotein E)
